microRNA set: GO0006879 cellular iron ion homeostasis
Species: Mus musculus
Database: miEAA, miRWalk GO mature

microRNAs (11):
- mmu-miR-7b-5p
- mmu-miR-24-3p
- mmu-let-7c-5p
- mmu-miR-124-3p
- mmu-miR-122-5p
- mmu-miR-709
- mmu-miR-451a
- mmu-miR-301b-3p
- mmu-miR-449a-5p
- mmu-miR-30e-5p
- mmu-miR-17-5p
